Organism: Homo sapiens
Source: Alliance of Genome Resources disease annotations
Evidence codes: IAGP association of genotype and phenotype; IEA electronic annotation

Associated genes (1):
- RYR2 (ryanodine receptor 2): implicated via orthology, IEA based on Ryr2 (Mmu) | implicated, IAGP

Disease: catecholaminergic polymorphic ventricular tachycardia 1
A catecholaminergic polymorphic ventricular tachycardia that is characterized by autosomal dominant inheritance and has material basis in heterozygous mutation in the RYR2 gene on chromosome 1q43.
Identifier: DOID:0060675
Synonyms: arrhythmogenic right ventricular cardiomyopathy 2; arrhythmogenic right ventricular cardiomyopathy type 2; arrhythmogenic right ventricular dysplasia 2; ARVC2; ARVD2; catecholaminergic polymorphic ventricular tachycardia 1, with or without atrial dysfunction and/or dilated cardiomyopathy
Parent terms: is a arrhythmogenic right ventricular cardiomyopathy; is a catecholaminergic polymorphic ventricular tachycardia; is a dilated cardiomyopathy
